microRNA set: RPL37A
Species: Homo sapiens
Database: miEAA, miRTarBase mature

microRNAs (44):
hsa-miR-106b-3p, hsa-miR-1207-5p, hsa-miR-1228-3p, hsa-miR-1268a, hsa-miR-1268b, hsa-miR-1285-5p, hsa-miR-1295b-3p, hsa-miR-15a-3p, hsa-miR-219b-5p, hsa-miR-24-3p, hsa-miR-31-5p, hsa-miR-3163, hsa-miR-340-5p, hsa-miR-342-3p, hsa-miR-371a-5p, hsa-miR-371b-5p, hsa-miR-372-5p, hsa-miR-373-5p, hsa-miR-3973, hsa-miR-4284, hsa-miR-4468, hsa-miR-4486, hsa-miR-4505, hsa-miR-4708-3p, hsa-miR-4717-5p,
hsa-miR-4722-5p, hsa-miR-4736, hsa-miR-4763-3p, hsa-miR-4771, hsa-miR-499b-5p, hsa-miR-520g-3p, hsa-miR-520h, hsa-miR-5704, hsa-miR-5787, hsa-miR-585-3p, hsa-miR-6081, hsa-miR-615-3p, hsa-miR-616-5p, hsa-miR-6821-5p, hsa-miR-6868-5p, hsa-miR-7150, hsa-miR-766-3p, hsa-miR-7977, hsa-miR-99a-5p
